Transcription factor: IRF9 (interferon regulatory factor 9)
Species: Homo sapiens
Database: ChEA3 tissue library, urinary
Content: genes co-expressed with the factor in samples of this tissue

Co-expressed genes (300):
SHFL, HSH2D, APOL6, HLA-E, PHF11, DHX58, GNPTG, P4HTM, PARP9, C2, IFI6, IFI35, IFI27, TRIM69, PRKAB1, SMIM7, TRIM56, B2M, NUMB, PCSK7, MX1, ZNF763, FAM177A1, GSDMD, ISG20,
TBC1D17, RPS27L, AVIL, STAT2, MPPE1, SPG21, PLAAT3, DTX3L, CYB561A3, PLSCR1, HERC6, SLC52A3, SPACA7, LAT2, UBE2L6, TSPAN31, CYTH4, FBXO6, PCBD2, EPSTI1, MARCHF9, FAM131A, SPRYD4, ZDHHC24, ALDH2,
PEX16, MAN1C1, GTF2IRD2, ZNFX1, PLA2G4C, PARP10, ZNF789, ANAPC16, NPIPB4, SLC35F6, IVD, ECHDC2, CTD-2245F17.3, CENATAC, FAM3A, PAFAH2, HLA-B, RPS20P22, SH2D3A, NEIL1, OAS2, ANKDD1A, SAFB2, HFE, COQ6,
RP11-606M12.1, STAG3L5P, NBR2, HEMK1, SLC36A3, ORAI2, HEATR9, KCNK6, CHST12, DDX60, MPV17L, NAAA, MYO1F, EPB41L4A, RNF207, TMUB2, PRKN, OPA3, HNMT, MAVS, NLRC3, EPN1, PLXDC1, SCAMP4, AC108925.1,
SDHC, FAXDC2, TAS2R3, NPAP1P3, RILPL1, DRC8, LY6G5B, FARP1, ZNF7, CX3CL1, IRAK4, GCNA, APOF, GABPB2, DHRS7B, SMAD2, DAPK2, TMC1, KLK10, IAPP, RP11-34P1.1, ZNF136, AC009967.3, STAT3, GCM1,
CCDC24, SLC26A11, ADTRP, IRF1, HLA-A, TSPAN10, RP11-347J14.4, RDH5, MYL10, USP4, RP11-333E13.4, RP11-229P13.2, C2orf80, BCL2L2, RSPH3, SAR1B, DDX60L, PHLDB1, ACAN, AC005176.2, LY6G5C, CFB, PLA2G2C, YIPF4, AC068044.1,
IFIT3, SCAND2P, TBXA2R, NOTO, HLA-C, ACAD10, FUT2BP, SLC25A16, RABL2B, SLC25A34, FLCN, IDO2, CLBA1, AP5S1, ARHGEF12, TNFRSF9, RP11-791G16.2, FBXL20, SLCO2B1, ZBTB25, TMPRSS7, TRPV1, P2RX4, PRAM1, TRAPPC5,
LRG1, LETMD1, CALCOCO2, MILR1, PDILT, GATAD1, CABP4, BPIFB5P, MRLN, RP11-648O15.1, CLN3, CTD-2540L5.9, MVP, MAGEB10, RP4-800G7.2, CD74, AC110926.4, ZNHIT1, TBC1D20, WNT9B, TVP23C, MTCO1P15, ZNF101, HMGB1P39, BBS1,
ZNF766, LGSN, C15orf40, IZUMO1, FANCD2OS, COQ4, PBOV1, BAG1, RPL7AP2, SAMD11P1, TMEM116, GATD1, TRIM73, BTBD18, CBFA2T2, GPR155, AL360294.1, SLC51A, TMEM192, MRNIP, YWHAQP5, MDM4, UBA7, SLC12A9, ING5,
HMGB3P21, RP11-10G12.2, AC010287.1, SETDB2, RP11-231P20.2, POM121L7P, RP11-449H3.1, PEX26, SMPD3, ZNF683, AC006509.7, OR1AB1P, PSPN, FAM20A, TSLIG3C, RPL7AP65, COX6B2, ARSF, TERB2, UBE2L5, MPV17, CERS5, SLC35E3, SSTR2, RP4-675G8.3,
AC010412.1, AC022405.1, VENTXP4, EXD1, POMT2, CIITA, DZANK1, GOLGA2P4, SIGLEC10, XBP1P1, CCDC159, AC092933.4, FCAR, MR1, VTI1A, RPL10AP1, PHYKPL, TAPBPL, RP5-859M6.1, CSF2RA, CCNDBP1, SRMP2, N4BP2L1, AC007325.1, XXBAC-BCX105G6.12,
ASB16, PPP1R3E, NSUN5P1, SUOX, AFMID, ARPIN, NDUFB4P8, COX6B1P3, CATSPER2, KRT8P29, TTLL10, PIGR, RP13-638C3.6, ZNF844, C9orf85, DUSP28, IRGQ, SP110, PHC3, PTGIR, AP3S2, SPATA31C1, RPL30P11, AP1M1, HCAR1
